internal male genital organ
Homo sapiens, Harmonizome dataset TISSUES Curated Tissue Protein Expression Evidence Scores

The internal organs in the male that are concerned with reproduction, including the testis, epididymis, ductus deferens, seminal vesicle, ejaculatory duct, prostate, and bulbourethral gland. (BRENDA Tissue and Enzyme Source Ontology, BTO_0003096)

Set type: tissue
Association: protein-tissue associations by integrating evidence from manual literature curation
Measurement: association by literature curation

Genes (2165):
A2M, AACS, AANAT, AATF, ABCA12, ABCA5, ABCA8, ABCB5, ABCC10, ABCC11, ABCC12, ABCF1, ABHD1, ABHD11, ABHD12, ABHD15, ABHD16A, ABHD17A, ABHD17AP1, ABHD2, ABRAXAS1, ABT1, ACACA, ACAD10, ACBD5,
ACE, ACE2, ACKR3, ACOT13, ACOT9, ACP3, ACP4, ACR, ACRV1, ACSBG1, ACSBG2, ACSL1, ACSL4, ACSL6, ACSS1, ACSS3, ACT, ACTA1, ACTG2, ACTL6A, ACTL7A, ACTL7B, ACTL8, ACTL9, ACTR1A,
ACTR1B, ACTR8, ACTRT1, ACTRT2, ACVR2A, ACYP1, ADAD1, ADAD2, ADAM11, ADAM18, ADAM2, ADAM20, ADAM21, ADAM28, ADAM29, ADAM30, ADAM32, ADAM33, ADAM5, ADAM7, ADAMTS13, ADAMTSL1, ADAMTSL5, ADARB1, ADAT1,
ADCK5, ADCY10, ADCY5, ADCYAP1, ADCYAP1R1, ADD1, ADGB, ADGRA2, ADGRF2P, ADGRF4, ADGRG1, ADGRG2, ADH1B, ADK, ADNP2, ADO, ADORA3, ADPGK, ADPRM, ADRA1A, ADRA1D, ADRA2A, ADRB2, ADSS1, AEBP2,
AFF2, AFF3, AGAP1, AGBL1, AGBL2, AGBL3, AGBL5, AGFG1, AGPAT3, AGR2, AGXT2, AHCTF1, AHCY, AHCYL1, AHI1, AHNAK2, AIDA, AIF1, AIF1L, AIG1, AJUBA, AK7, AK8, AK9, AKAP1,
AKAP12, AKAP13, AKAP14, AKAP3, AKAP4, AKAP8, AKNAD1, AKR1B15, AKR1C1, AKR1C2, AKR1C3, AKR1C8, AKR1E2, AKT1S1, AKT3, ALDH1A2, ALDH1B1, ALDH3A2, ALDH3B1, ALDH5A1, ALDH9A1, ALDOA, ALG1, ALG13, ALG2,
ALG5, ALKBH2, ALKBH3, ALKBH6, ALKBH7, ALMS1, ALPK2, ALS2CL, AMACR, AMBRA1, AMHR2, AMOTL1, AMOTL2, AMPD2, AMPD3, ANAPC11, ANAPC4, ANAPC7, ANKAR, ANKEF1, ANKIB1, ANKLE2, ANKMY1, ANKMY2, ANKRD12,
ANKRD13A, ANKRD13B, ANKRD13C, ANKRD20A1, ANKRD20A3P, ANKRD23, ANKRD26, ANKRD27, ANKRD28, ANKRD34A, ANKRD37, ANKRD49, ANKRD6, ANKRD7, ANLN, ANO1, ANO10, ANO4, ANO6, ANP32B, ANTXR1, ANXA11, AOPEP, AP1M2, AP2A2,
AP2B1, AP3M1, AP3M2, AP4E1, AP5M1, AP5S1, APAF1, APLF, APLP2, APMAP, APOA1, APOBEC3G, APOBEC4, APOL3, APOLD1, APPBP2, APPL2, AQP11, AQP5, AQP8, AR, AREL1, ARFGAP1, ARFGAP2, ARFGAP3,
ARFGEF1, ARFIP2, ARG2, ARGLU1, ARHGAP11A, ARHGAP11B, ARHGAP12, ARHGAP17, ARHGAP19, ARHGAP20, ARHGAP22, ARHGAP27, ARHGAP30, ARHGAP33, ARHGAP36, ARHGAP42, ARHGAP44, ARHGAP45, ARHGAP5, ARHGAP8, ARHGEF10, ARHGEF10L, ARHGEF12, ARHGEF26, ARHGEF3,
ARHGEF39, ARHGEF40, ARHGEF6, ARHGEF7, ARID2, ARID3B, ARID4B, ARIH2OS, ARL1, ARL13A, ARL14EP, ARL15, ARL4C, ARL6, ARL8B, ARMC10, ARMC12, ARMC3, ARMCX3, ARMCX4, ARMH4, ARNT, ARPC4, ARPP21, ARRB2,
ARRDC4, ARSA, ARSB, ARSD, ARSK, ART3, ART5, ARV1, ASAH1, ASAP3, ASB14, ASB17, ASB3, ASB5, ASB7, ASB9, ASCC2, ASCC3, ASF1B, ASIC3, ASMTL, ASNS, ASPG, ASPSCR1, ASRGL1,
ASXL1, ASXL2, ASXL3, ASZ1, ATAD2, ATAD3A, ATE1, ATF7IP, ATF7IP2, ATG10, ATG16L1, ATG4A, ATG4B, ATG4C, ATG7, ATG9A, ATG9B, ATIC, ATL2, ATL3, ATMIN, ATOSB, ATP10A, ATP11B, ATP11C,
ATP1A4, ATP2C2, ATP5F1A, ATP5IF1, ATP5PO, ATP6AP1, ATP6AP2, ATP6V0A1, ATP6V1E2, ATP8A2, ATP8B2, ATP8B3, ATP9B, ATPAF1, ATPSCKMT, ATRIP, ATXN2L, ATXN7, ATXN7L3, AUH, AURKAIP1, AURKC, AZGP1, B3GALNT2, B3GLCT,
B3GNT1, B4GALNT2, B4GALNT3, B4GALT1, BABAM2, BAG2, BAG3, BAG6, BAGE2, BAGE3, BAHD1, BANF2, BAP1, BARHL1, BAZ1A, BAZ1B, BAZ2A, BAZ2B, BBC3, BBOF1, BBS4, BBS5, BBX, BCAP29, BCAR1,
BCAR3, BCKDHB, BCL2, BCL2L11, BCL2L13, BCL9L, BCLAF1, BCLAF3, BDP1, BEAN1, BIRC2, BIRC8, BLOC1S3, BLTP1, BLTP2, BLVRA, BLZF1, BMP1, BMP2K, BMP8B, BMPR1A, BMPR1B, BMX, BOD1, BOD1L1,
BOLL, BPIFA3, BPIFB1, BPIFB2, BPNT2, BRAF, BRAP, BRAT1, BRCA1, BRCC3, BRD2, BRD4, BRD8, BRD9, BRDT, BRF1, BRME1, BRMS1, BRS3, BRSK1, BSPH1, BSPRY, BTBD1, BTBD2, BTBD6,
BTBD7, BTBD9, BTG4, BTRC, BUB1, BUB3, C10orf90, C11orf52, C16orf46, C16orf78, C18orf32, C18orf54, C19orf12, C19orf18, C1orf159, C1orf198, C1orf56, C1orf87, C1QTNF6, C1QTNF7, C1QTNF9, C1QTNF9B, C20orf141, C2CD2, C2CD3,
C2orf66, C2orf69, C3orf18, C3orf38, C5orf46, C9orf57, C9orf72, C9orf78, CA14, CAB39, CABIN1, CABLES1, CABS1, CABYR, CACFD1, CACHD1, CACNA1G, CACNA1H, CACUL1, CACYBP, CADPS2, CALCOCO1, CALCOCO2, CALHM6, CALML4,
CALR3, CAMK2B, CAMKV, CAMP, CAMSAP1, CAMSAP3, CAND1, CAND2, CAP2, CAPG, CAPN11, CAPN14, CAPS2, CAPSL, CAPZA3, CARD17P, CARF, CARHSP1, CARMIL1, CARS1, CASC3, CASKIN2, CASP4, CAST, CATSPER1,
CATSPER2, CATSPERD, CATSPERE, CATSPERG, CBFA2T2, CBLB, CBLL1, CC2D1B, CCAR1, CCAR2, CCDC110, CCDC126, CCDC136, CCDC14, CCDC180, CCDC181, CCDC25, CCDC39, CCDC40, CCDC59, CCDC6, CCDC62, CCDC66, CCDC70, CCDC86,
CCDC87, CCDC88A, CCDC90B, CCDC91, CCDC92, CCDC9B, CCIN, CCNA1, CCNB2, CCNB3, CCNG1, CCNI, CCNL1, CCNL2, CCNP, CCNY, CCNYL1, CCP110, CCRL2, CCSER2, CCT2, CCT5, CCT6B, CCZ1, CCZ1B,
CD2BP2, CD300LG, CD302, CD46, CD52, CDADC1, CDC14B, CDC14C, CDC20, CDC25B, CDC25C, CDC42BPA, CDC42EP3, CDC42EP4, CDC7, CDCA2, CDCA3, CDH12, CDH13, CDH2, CDH24, CDH3, CDHR1, CDIP1, CDIPT,
CDK10, CDK12, CDK14, CDK15, CDK16, CDK17, CDK19, CDK2AP1, CDK5, CDK5RAP1, CDK5RAP2, CDK8, CDKAL1, CDKL3, CDKN2AIP, CDNF, CDR2, CDY1, CDY1B, CDY2A, CDYL, CEACAM19, CEACAM21, CEBPZ, CELA2A,
CELA3A, CELF1, CELF2-AS1, CEND1, CENPI, CENPP, CENPQ, CENPU, CEP104, CEP112, CEP120, CEP128, CEP135, CEP152, CEP164, CEP170, CEP170P1, CEP19, CEP192, CEP290, CEP41, CEP43, CEP44, CEP57, CEP63,
CEP70, CEP72, CEP76, CEP85, CEP85L, CEP95, CEP97, CERS2, CERS3, CES2, CETN1, CETN3, CFAP263, CFAP410, CFAP45, CFAP52, CFAP58, CFAP65, CFAP68, CFAP70, CFAP91, CFD, CFH, CFL1, CGAS,
CGGBP1, CGREF1, CHAMP1, CHCHD4, CHD1L, CHD5, CHDH, CHEK1, CHFR, CHIC1, CHID1, CHKA, CHMP4A, CHMP4B, CHMP7, CHPF, CHPT1, CHRM3, CHST14, CHST4, CHST9, CHTF8, CHURC1, CIAPIN1, CIART,
CIB4, CILP, CIMIP2A, CIP2A, CIPC, CIRSR, CIZ1, CKAP2, CKAP2L, CKS1B, CLASP1, CLASP2, CLCN2, CLCN3, CLDN12, CLDN14, CLDN2, CLDN5, CLDND1, CLDND2, CLEC10A, CLEC12A, CLEC1B, CLEC2D, CLEC4M,
CLGN, CLIC1, CLMN, CLNS1A, CLPB, CLPSL1, CLPX, CLTC, CLTCL1, CLU, CLUH, CMPK2, CMTM1, CMTM2, CMTM5, CMTM6, CMTR1, CMTR2, CNDP2, CNEP1R1, CNKSR2, CNN1, CNNM1, CNNM2, CNNM3,
CNNM4, CNOT1, CNOT10, CNOT2, CNOT3, CNOT4, CNOT6L, CNOT7, CNOT8, CNST, CNTN3, CNTN4, CNTNAP3B, CNTROB, COA6, COA7, COASY, COBL, COG2, COG4, COG5, COL13A1, COL23A1, COL6A5, COLGALT1,
COMMD4, COPB1, COPB2, COPE, COPG1, COPS4, COPS7B, COQ9, COTL1, COX17, COX18, COX20, COX6A1, COX6B2, COX7A2L, COXFA4L3, CPA5, CPD, CPE, CPEB1, CPEB3, CPLANE1, CPNE4, CPS1, CPSF2,
CPSF7, CPXCR1, CPXM1, CPXM2, CPZ, CRAMP1, CRCP, CREB1, CREBRF, CREM, CRISP2, CRISPLD1, CRISPLD2, CRY1, CRY2, CRYBG3, CRYGB, CRYGD, CRYZ, CRYZL1, CS, CSE1L, CSMD2, CSMD3, CSNK1A1L,
CSNK1G2, CSNK1G3, CSPP1, CSRP3, CST6, CST8, CST9L, CSTA, CSTF1, CSTF2T, CSTF3, CSTL1, CT83, CTAGE1, CTAGE4, CTAGE8, CTCFL, CTDSPL2, CTNNA1, CTNNA2, CTNNBL1, CTNND1, CTNS, CTPS1, CTPS2,
CTRB1, CTRB2, CTSF, CTSL, CTSS, CTSZ, CTTN, CTTNBP2NL, CTU1, CUL2, CUL3, CUL4B, CUL5, CUL7, CUL9, CWC15, CWC22, CWF19L2, CXCL10, CXCL16, CXCR3, CXorf66, CXXC1, CYB561, CYB5B,
CYB5R1, CYB5R2, CYB5R3, CYB5R4, CYLC1, CYLC2, CYP11A1, CYP27C1, CYP39A1, CYP4F22, CYP4F8, CYS1, CYTH1, CYTH2, CYTIP, DAGLB, DALRD3, DAOA, DAP3, DARS2, DAW1, DAZ1, DAZ2, DAZ3, DAZ4,
DAZAP1, DAZAP2, DAZL, DBF4, DBN1, DCAF11, DCAF12, DCAF13, DCAF15, DCAF16, DCAF17, DCAF4, DCAF6, DCBLD2, DCDC1, DCLRE1B, DCP1B, DCST1, DCST2, DCTD, DCTN4, DCXR, DDAH1, DDHD1, DDHD2,
DDI1, DDI2, DDIAS, DDX10, DDX11, DDX11L8, DDX19B, DDX20, DDX24, DDX25, DDX27, DDX28, DDX31, DDX3Y, DDX4, DDX43, DDX52, DDX53, DDX55, DDX60L, DECR2, DEDD, DEDD2, DEFB105A, DEFB105B,
DEFB106A, DEFB106B, DEFB107A, DEFB107B, DEFB108B, DEFB118, DEFB119, DEFB121, DEFB124, DEFB125, DEFB126, DEFB127, DEFB128, DEFB129, DEFB132, DEK, DENND1B, DENND2C, DENND5B, DENND6A, DENND6B, DEPDC1, DEPDC5, DEPDC7, DERL3,
DEUP1, DGAT2, DGCR8, DGKD, DGKE, DGKH, DGLUCY, DHCR24, DHCR7, DHDDS, DHODH, DHRS1, DHRSX, DHX15, DHX29, DHX30, DHX32, DHX33, DHX36, DHX40, DHX57, DIAPH3, DIDO1, DIO2, DIPK1C,
DIPK2A, DIS3, DIS3L2, DISP1, DKC1, DKK2, DKKL1, DLEC1, DLGAP1, DLGAP2, DMAC2, DMC1, DMD, DMPK, DMRT1, DMRT2, DMRT3, DMRTA1, DMRTA2, DMRTB1, DMRTC1, DMRTC1B, DMRTC2, DMTF1, DNAAF1,
DNAAF11, DNAAF19, DNAAF3, DNAH1, DNAH10, DNAH11, DNAH12, DNAH17, DNAH2, DNAH3, DNAH5, DNAH7, DNAH8, DNAI1, DNAI2, DNAJA1, DNAJA4, DNAJB1, DNAJB12, DNAJB13, DNAJB14, DNAJB6, DNAJB8, DNAJC10, DNAJC11,
DNAJC15, DNAJC16, DNAJC25, DNAJC25-GNG10, DNAJC27, DNAJC30, DNAJC5B, DNAJC5G, DNAL4, DNHD1, DNLZ, DNMT1, DNMT3A, DNMT3B, DNTT, DNTTIP2, DOCK10, DOCK11, DOCK8, DONSON, DPEP2, DPEP3, DPH3, DPP4, DPP8,
DPPA3, DPPA4, DPT, DPY19L1, DPY19L2, DPY19L2P2, DPY19L3, DPYSL2, DR1, DRAM2, DRC1, DRC11, DRC4, DRC7, DRC8, DRC9, DRG1, DSC1, DSE, DSG1, DSG4, DSN1, DSTN, DTL, DTNA,
DTX3, DUOXA1, DUSP10, DUSP15, DUSP19, DUSP28, DUSP4, DUSP7, DYM, DYNC1I2, DYNC1LI2, DYNC2H1, DYNC2LI1, DYNLRB1, DYNLRB2, DYNLT1, DYRK1B, DYRK3, DYRK4, DZANK1, DZIP1, DZIP1L, DZIP3, E2F7, E2F8,
EARS2, EBF1, EBPL, ECD, ECHDC1, ECM1, ECM2, ECT2, EDC4, EDDM3A, EDDM3B, EDEM1, EDEM3, EDNRA, EDNRB, EDRF1, EEF1B2, EEF1D, EEF1E1, EEF1G, EFCAB10, EFCAB12, EFCAB13, EFCAB3, EFCAB5,
EFCAB6, EFHB, EFHC2, EFHD2, EFNB3, EFR3A, EGF, EGFL6, EGFLAM, EGLN2, EGR2, EGR3, EHMT1, EIF2AK2, EIF2AK3, EIF2AK4, EIF2B3, EIF2B4, EIF2S3, EIF3A, EIF3L, EIF4B, EIF4E, EIF4EBP1, EIF4ENIF1,
EIF4G3, EIF5, EIF5A, EIF5B, ELAC2, ELAVL2, ELL2, ELMO1, ELMO2, ELMOD2, ELOVL2, ELOVL5, ELOVL7, ELP2, ELP4, EMC1, EMC10, EMD, EMG1, EMILIN3, EML3, EML5, EML6, EMSY, ENAH,
ENGASE, ENKUR, ENOX1, ENPP2, ENPP3, ENPP6, ENSA, EP400, EPB41L5, EPC1, EPC2, EPHA10, EPHA6, EPHX1, EPHX2, EPHX4, EPM2A, EPPIN, EPRS1, EPS8, EPS8L2, EQTN, ERAP1, ERBIN, ERCC2,
ERCC6L, ERCC6L2, ERFE, ERG, ERGIC1, ERGIC2, ERI1, ERI2, ERLIN2, ERMARD, ERMP1, ERN1, ERO1B, ERP29, ERRFI1, ERVW-1, ESCO2, ESPN, ESR2, ESRRB, ESYT3, ETAA1, ETF1, ETNK2, ETV1,
ETV2, ETV5, ETV6, EXD1, EXD2, EXO1, EXOC1, EXOC3, EXOC3L2, EXOC4, EXOC7, EXTL3, EYA4, EZH2, F3, FADS1, FAF1, FAHD2B, FAIM, FAM107B, FAM111A, FAM111B, FAM131A, FAM133B, FAM13B,
FAM162A, FAM163A, FAM170A, FAM174B, FAM184A, FAM186B, FAM187B, FAM194C, FAM209A, FAM209B, FAM20A, FAM220A, FAM241B, FAM24B, FAM53A, FAM76B, FAM81B, FAM8A1, FAM9B, FAM9C, FAN1, FANCB, FANCD2, FANCE, FANCI,
FANCL, FANCM, FANK1, FAR2, FARP2, FARSA, FARSB, FASTK, FASTKD2, FAT2, FATE1, FBF1, FBH1, FBLIM1, FBXL19, FBXL22, FBXL5, FBXL7, FBXO11, FBXO15, FBXO21, FBXO24, FBXO25, FBXO31, FBXO33,
FBXO38, FBXO4, FBXO7, FBXO9, FBXW5, FCER1A, FCGR2A, FDXR, FECH, FEM1C, FER, FER1L5, FERMT1, FEZ2, FEZF1, FGD4, FGD5, FGF22, FGF8, FGFBP3, FGFR1, FHL1, FHL5, FHOD1, FHOD3,
FIGNL1, FIMP1, FIP1L1, FITM2, FIZ1, FKBP10, FKBP15, FKBP5, FKBP6, FLACC1, FLRT3, FLT3, FLYWCH1, FMNL3, FMO5, FMR1NB, FNBP4, FNDC1, FNDC3A, FNDC3B, FNDC7, FNDC8, FOCAD, FOLH1, FOXA1,
FOXD4, FOXD4L1, FOXJ1, FOXM1, FOXP1, FRAT1, FREM1, FRK, FRMD1, FRMD4B, FRMD8, FRMPD1, FRMPD2, FRRS1, FRYL, FSAF1, FSCB, FSCN1, FSCN3, FSD1, FSHR, FTHL17, FTL, FUT4, FXR1,
FXYD1, FYTTD1, FZD1, G2E3, G3BP1, GAA, GAB1, GABARAPL2, GABBR1, GABPB1, GABRB3, GAD1, GADL1, GAL3ST4, GALC, GALE, GALNT14, GALNT7, GALNTL5, GAPDH, GAPDHS, GAPT, GAPVD1, GAREM1, GARIN2,
GARIN3, GARIN4, GARNL3, GART, GAS1, GASK1A, GASK1B, GBE1, GBP3, GBP4, GCC2, GCLC, GCNA, GCNT2, GCNT7, GDAP1, GDF6, GDF7, GDPD5, GEM, GEMIN4, GEMIN5, GET4, GFI1, GGA1,
GGA3, GGN, GGPS1, GIGYF2, GIMAP2, GIMAP7, GIN1, GINM1, GIPC2, GJA9, GK2, GK3, GKAP1, GLB1, GLCCI1, GLE1, GLG1, GLI4, GLIPR1L1, GLIPR1L2, GLIPR2, GLIS3, GLMP, GLRX2, GLRX5,
GLT1D1, GLT8D1, GLT8D2, GLUD2, GLUL, GLYR1, GMCL1, GMEB2, GML, GMPS, GNA11, GNA12, GNA13, GNA15, GNAI2, GNAL, GNAQ, GNG11, GNG5, GNPDA1, GNPTG, GNRHR, GNRHR2, GNS, GOLGA1,
GOLGA2P5, GOLGA5, GOLGA6A, GOLGA6B, GOLGA8EP, GOLGA8F, GOLGA8G, GOLM1, GOLPH3, GORAB, GORASP2, GOSR1, GOT1, GOT1L1, GPAA1, GPAT2, GPAT3, GPATCH11, GPATCH8, GPBP1, GPBP1L1, GPC5, GPCPD1, GPD2, GPHN,
GPHRA, GPHRB, GPI, GPN1, GPR135, GPR137, GPR157, GPR161, GPR18, GPR87, GPRC5B, GPRC5D, GPRIN1, GPS1, GPS2, GPX2, GPX4, GPX5, GRAMD1C, GRB10, GRB14, GRB7, GREB1L, GRHL3, GRHPR,
GRID1, GRINA, GRIPAP1, GRK2, GRK4, GRK5, GRM1, GRPEL1, GRSF1, GSC, GSG1, GSN, GSPT2, GSTCD, GSTM1, GSTM2, GSTM3, GSTM4, GSTO2, GTF2A1L, GTF2B, GTF2H2C, GTF2H3, GTF2IRD2, GTF3C4,
GTPBP2, GTPBP4, GTSF1, GUCA1A, GUF1, GUK1, GXYLT1, GZF1, H1-7, H1-9P, H2AC1, H2AC11, H2BC1, H2BW1, H3-3A, H3-3B, H3-4, H3-5, H6PD, HACD2, HACE1, HACL1, HADHA, HARBI1, HARS1,
HAS3, HASPIN, HAT1, HAUS1, HAUS2, HAUS6, HAUS7, HBP1, HCCS, HCFC2, HDAC1, HDAC11, HDAC2, HDAC5, HDGF, HDGFL3, HDHD2, HDHD5, HEATR5B, HEATR9, HECTD1, HECTD3, HELLS, HENMT1, HERC2,
HERPUD1, HERPUD2, HESX1, HEXIM2, HEY2, HGD, HHAT, HHIP, HHLA1, HIBADH, HIBCH, HIC2, HID1, HIKESHI, HINFP, HINT1, HIPK1, HIPK2, HIPK4, HK2, HLF, HLTF, HM13, HMCN2, HMGB1,
HMGCL, HMX2, HNMT, HNRNPA3, HNRNPAB, HNRNPU, HOMEZ, HOOK1, HORMAD1, HORMAD2, HOXB13, HOXB4, HP1BP3, HPD, HPGD, HPS4, HPSE2, HRG, HS2ST1, HS3ST1, HS6ST2, HSD11B1, HSD17B11, HSD17B2, HSD17B3,
HSD17B6, HSD3B7, HSDL2, HSF2BP, HSF5, HSFX1, HSFX2, HSFY1, HSFY2, HSP90AA1, HSP90AB1, HSPA13, HSPA14, HSPA1L, HSPA4L, HSPA9, HSPB7, HSPB9, HSPBAP1, HSPH1, HTR2A, HTR7, HVCN1, HYCC1, HYCC2,
HYDIN, HYLS1, HYPK, ICE2, IDE, IDH2, IFFO1, IFIT1, IFNGR1, IFT122, IFT172, IFT43, IFT57, IFT74, IFT80, IFT88, IGF2R, IGFBP7, IGFBPL1, IGFN1, IGLL1, IGSF1, IGSF10, IGSF11, IHH,
IKBIP, IKBKB, IKZF2, IKZF5, IL11, IL12RB1, IL13RA2, IL15, IL16, IL17RD, IL17RE, IL1RAPL1, IL20, IL25, IL37, IL4I1, IL4R, IL7R, ILDR1, ILKAP, IMP3, IMP4, IMPACT, INCA1, INCENP,
ING1, INHA, INHBA, INO80, INO80D, INPP4A, INPP4B, INPP5F, INSL3, INSL6, INTS1, INTS10, INTS13, INTS2, INTS3, INTS6, INTS7, INTS8, IPO11, IPO13, IPO5, IPO7, IPO8, IPPK, IQCE,
IQCN, IQGAP2, IQUB, IRAG2, IRF2BP1, IRGC, IRX4, ISG15, ISG20L2, ISL1, ISY1, ISYNA1, ITGA3, ITGA4, ITGAV, ITGB3BP, ITM2C, ITPRIP, ITPRIPL1, IVD, IVNS1ABP, IWS1, IZUMO1, IZUMO2, IZUMO4,
JAG1, JAKMIP1, JAKMIP3, JARID2, JAZF1, JHY, JKAMP, JPT1, JPT2, JRKL, JTB, JUN, KALRN, KANK1, KANSL1, KANSL1L, KANSL3, KASH5, KAT2A, KAT5, KAT7, KATNAL2, KATNBL1, KAZN, KCMF1,
KCND1, KCNE1, KCNIP1, KCNJ13, KCNK6, KCNMA1, KCNMB2, KCNN4, KCNT1, KCTD12, KCTD17, KCTD18, KCTD19, KCTD3, KCTD7, KCTD9, KDELR2, KDM1A, KDM2A, KDM2B, KDM3A, KDM4B, KDM4C, KDM4D, KDM5A,
KDM5B, KEL, KHDC3L, KHDRBS3, KIAA0319L, KIAA0586, KIAA1549, KIAA1586, KIAA2013, KIDINS220, KIF18A, KIF18B, KIF1C, KIF20B, KIF21A, KIF22, KIF24, KIF26A, KIF27, KIF2A, KIF2B, KIF2C, KIF3A, KIF3B, KIF4A,
KIF6, KIF9, KIFAP3, KIFC1, KIFC3, KIN, KIZ, KLC2, KLC4, KLF17, KLF7, KLHDC10, KLHDC3, KLHL10, KLHL12, KLHL13, KLHL15, KLHL20, KLHL25, KLHL7, KLK11, KLK2, KLK3, KLK4, KLK6,
KLK7, KLRK1, KMT2B, KNL1, KNSTRN, KNTC1, KPNA1, KPNA2, KPNA3, KPNA4, KPNA5, KPNB1, KRAS, KREMEN2, KRI1, KRR1, KRT23, KRT33A, KRT72, KRT8, KRT80, KRTAP21-3, KRTAP6-2, KRTCAP2, KRTDAP,
KSR2, KTN1, L3HYPDH, L3MBTL4, LAMB4, LAMP1, LAMP3, LAMP5, LANCL1, LANCL2, LARP1B, LARP7, LARS2, LAS1L, LATS2, LBX1, LCA5, LCMT1, LCP1, LCP2, LDHAL6B, LDHC, LDLRAD3, LDLRAD4, LEF1,
LEFTY1, LEFTY2, LEMD1, LEMD3, LEPROT, LETM1, LETM2, LGALS8, LGI4, LGTN, LHX8, LHX9, LIAS, LIG3, LIG4, LIMS1, LIMS3, LIN28A, LIN28B, LIN7A, LIN7B, LIN9, LINC00477, LINC02903, LIPE,
LIPJ, LLGL2, LMAN2L, LMBR1L, LMBRD2, LMF1, LMLN, LMNTD1, LNX1, LONP2, LOXHD1, LOXL4, LPAR1, LPAR3, LPAR6, LPCAT1, LPCAT3, LPCAT4, LPGAT1, LPIN1, LRAT, LRCH3, LRFN4, LRGUK, LRIT1,
LRP10, LRP5L, LRPPRC, LRRC19, LRRC26, LRRC3, LRRC37A, LRRC37A3, LRRC37B, LRRC3B, LRRC41, LRRC52, LRRC55, LRRC8B, LRRCC1, LRRFIP2, LRRK2, LRRN1, LRSAM1, LRTM2, LRTOMT, LRWD1, LSG1, LSM14A, LSM14B,
LSMEM1, LSR, LTF, LTN1, LUM, LUZP1, LUZP4, LVRN, LY86, LYAR, LYPD4, LYPD6, LYPLA1, LYPLA2, LYRM2, LYSMD3, LYZL1, LYZL2, LYZL4, LYZL6, LZTFL1, LZTS2, M1AP, MACROD2, MAD1L1,
MAD2L1, MAD2L1P1, MADD, MAEL, MAGEA1, MAGEA11, MAGEB18, MAGED1, MAGED2, MAGEE1, MAGEH1, MAK, MAK16, MALT1, MAMDC2, MAMDC4, MAMLD1, MAMSTR, MAN1A1, MAN1B1, MAN2A2, MAN2C1, MANEAL, MANSC1, MAP10,
MAP1B, MAP1LC3B, MAP1S, MAP2K4, MAP2K7, MAP3K12, MAP3K13, MAP3K15, MAP3K2, MAP4, MAP4K3, MAP4K4, MAP4K5, MAP7D1, MAP7D2, MAP7D3, MAPK15, MAPKAPK2, MARCHF10, MARCHF7, MARCHF8, MARF1, MARVELD3, MASP1, MAST2,
MAT2A, MATK, MATN2, MATR3, MAU2, MB21D2, MBD1, MBD2, MBD4, MBD6, MBNL1, MBNL3, MBOAT2, MBTPS1, MCAT, MCCC2, MCF2, MCM10, MCM2, MCM3, MCM4, MCM8, MCM9, MCMDC2, MIA2,
MIMS2, MINDY1, MINDY3, MTNAP1, MTRFR, MUCL3, NAXD, NIBAN1, NIBAN2, NOP53, ODAD1, ODAD2, ODAPH, PCOTH, PHETA1, PLAAT2, PLAAT5, PLPPR5, POFUT4, POGLUT3, POLR1G, POPDC1, PRMT2IP, PRORP, PRXL2B,
PUDP, QTGAL, RETREG2, RIGI, RIPOR1, RLIG1, RMP64, RUSF1, SACK1H, SHTN1, SIRAL2, SLC60A2, SLF1, SLF2, SOFU1, SPACA9, SPACDR, SPATA31F1, SPATA31H1, SPEM2, SPMIP6, SPOUT1, TASOR, TEKTL1, TENT5A,
TEPSIN, TERB1, TIMCC, TLCD3B, TLE5, TMEM266, VIRMA, VPS35L, VPS50, WASHC2C, WASHC3, WASHC4, WHRN, ZNG1C, ZNG1E
